LABETALOL
Homo sapiens, Harmonizome dataset DGIdb Drug Targets 2026

A secondary amino compound formally derived from ammonia by replacing two of the hydrogens by 2-(3-carbamoyl-4-hydroxyphenyl)-2-hydroxyethyl and 4-phenylbutan-2-yl groups. It is an adrenergic antagonist used to treat high blood pressure. (Chemical Entities of Biological Interest Ontology, CHEBI_6343)

Link: https://dgidb.org/results?searchType=drug&searchTerms=LABETALOL
Set type: drug
Association: protein-drug associations by data aggregation and curation
Measurement: association by data aggregation

Genes (17):
GJA1, HPSE, GRK4, LPL, UGT1A1, GRK5, ADRB1, ADRB2, ADRA1A, ADRA1B, ADRA1D, CYP2C19, ADRA2C, CYP2C9, CYP1A2, CYP2D6, CYP3A4
